MP_ABNORMAL_RESPONSE_TO_CARDIAC_INFARCTION
Mus musculus, MSigDB 2026.2.Mm, Mammalian Phenotype Ontology

change in the physiological response to necrosis of the cardiac tissue, often resulting from the sudden insufficiency of arterial or venous blood supply due to emboli, thrombi or mechanical factors

Exact source: MP:0000343

Members (92):
Abi3bp, Actc1dt, Adora2b, Adora3, Agtr2, Aifm1, Ak1, Alkbh7, Apod, Bbc3, Becn1, Camk2d, Camk2n1, Ccl2, Ccr1, Ccr2, Ccr5, Cd36, Cd44, Cd74, Cd82, Cirbil, Cirpil, Creg1, Cysltr2,
Dusp6, Esr2, F13a1, F2r, Fbxw5, Fcer1g, Fgf2, G6pdx, Gdf15, Grem2, Gsk3b, Hmox1, Il10, Kit, Laptm4b, Lep, Lepr, Lims2, Map3k5, Mapk1, Mapk14, Mapkapk2, Masp2, Mff, Mif,
Mir214, Mmp2, Mmp7, Mmp9, Mydgf, Ncf1, Ngfr, Nol3, Nos2, Npr1, Nt5e, Olr1, Pkn1, Pla2g10, Pla2g5, Plin5, Postn, Ppif, Prkce, Prkn, Pten, Pycr1, Rcan1, Rfx4, Ryr2,
Sod1, Spp1, Sstr2, Stat1, Tgm2, Thbd, Timp1, Timp4, Tirap, Tlr2, Tmem11, Trp53, Tsc2, Vegfb, Vgll3, Vwf, Ywhaq
